autosomal recessive nonsyndromic deafness 44
Danio rerio, Alliance of Genome Resources disease annotations

An autosomal recessive nonsyndromic deafness that has material basis in mutation in the ADCY1 gene on chromosome 7p12.

Identifier: DOID:0110501
Synonyms: ADCY1-RELATED CONDITION; autosomal recessive deafness 44; AUTOSOMAL RECESSIVE NONSYNDROMIC HEARING LOSS 44; DFNB44
Parent terms: is a autosomal recessive nonsyndromic deafness
Evidence codes: IEA electronic annotation

Associated genes (2):
- adcy1b (adenylate cyclase 1b): implicated via orthology, IEA based on ADCY1 (Hsa)
- adcy1a (adenylate cyclase 1a): implicated via orthology, IEA based on ADCY1 (Hsa)
